microRNA set: Apoptosis
Species: Mus musculus
Database: miEAA, miRPathDB WikiPathways mature

microRNAs (18):
mmu-miR-1941-5p, mmu-miR-29a-5p, mmu-miR-18a-5p, mmu-miR-1249-3p, mmu-miR-155-5p, mmu-miR-92a-2-5p, mmu-miR-346-3p, mmu-miR-27a-3p, mmu-miR-125b-5p, mmu-miR-3090-5p, mmu-miR-29b-3p, mmu-miR-468-3p, mmu-miR-133a-3p, mmu-miR-138-5p, mmu-miR-23a-5p, mmu-miR-23a-3p, mmu-miR-3098-3p, mmu-miR-16-5p
